microRNA set: AGRN
Species: Homo sapiens
Database: miEAA, NPInter mature

microRNAs (14):
- hsa-miR-144-3p
- hsa-miR-1470
- hsa-miR-3121-3p
- hsa-miR-31-3p
- hsa-miR-510-5p
- hsa-miR-487a-3p
- hsa-miR-1283
- hsa-miR-3065-3p
- hsa-miR-520d-3p
- hsa-miR-524-3p
- hsa-miR-184
- hsa-miR-4275
- hsa-miR-2277-3p
- hsa-miR-600
